# Endothelin Pathways(Homo sapiens)

Organism: Homo sapiens
Source: Harmonizome dataset WikiPathways Pathways 2014
Set type: pathway

Genes (35):
- ADCY10 (adenylate cyclase 10)
- ADRA1A (adrenoceptor alpha 1A)
- ADRB1 (adrenoceptor beta 1)
- ATP2A2 (ATPase sarcoplasmic/endoplasmic reticulum Ca2+ transporting 2)
- CAD (carbamoyl-phosphate synthetase 2, aspartate transcarbamylase, and dihydroorotase)
- CALCA (calcitonin related polypeptide alpha)
- CALCRL (calcitonin receptor like receptor)
- CALM1 (calmodulin 1)
- CALM2 (calmodulin 2)
- CALM3 (calmodulin 3)
- CNN1 (calponin 1)
- ECE1 (endothelin converting enzyme 1)
- EDN1 (endothelin 1)
- EDNRA (endothelin receptor type A)
- EDNRB (endothelin receptor type B)
- GNA15 (G protein subunit alpha 15)
- GNAI1 (G protein subunit alpha i1)
- GNAS (GNAS complex locus)
- GNB5 (G protein subunit beta 5)
- GNG13 (G protein subunit gamma 13)
- GUCY1B2 (guanylate cyclase 1 soluble subunit beta 2 (pseudogene))
- MAP2K1 (mitogen-activated protein kinase kinase 1)
- MAPK1 (mitogen-activated protein kinase 1)
- MT-CO2 (mitochondrially encoded cytochrome c oxidase II)
- MYL1 (myosin light chain 1)
- MYLK (myosin light chain kinase)
- NOS3 (nitric oxide synthase 3)
- NPY (neuropeptide Y)
- NPY1R (neuropeptide Y receptor Y1)
- PLCB1 (phospholipase C beta 1)
- PRKCA (protein kinase C alpha)
- PTGIR (prostaglandin I2 receptor)
- RAF1 (Raf-1 proto-oncogene, serine/threonine kinase)
- RAMP1 (receptor activity modifying protein 1)
- RIIAD1 (regulatory subunit of type II PKA R-subunit domain containing 1)

Link: http://www.wikipathways.org/instance/WP2197_r74852
